# GO0008528 g protein coupled peptide receptor activity

Organism: Mus musculus
Source: miEAA, miRWalk GO mature

microRNAs (2):
- mmu-miR-503-5p
- mmu-miR-340-5p
